GO term: cytoskeleton
Species: Xenopus laevis
Database: Gene Ontology annotations
Description: A cellular structure that forms the internal framework of eukaryotic and prokaryotic cells. The cytoskeleton includes intermediate filaments, microfilaments, microtubules, the microtrabecular lattice, and other structures characterized by a polymeric filamentous nature and long-range order within the cell. The various elements of the cytoskeleton not only serve in the maintenance of cellular shape but also have roles in other cellular functions, including cellular movement, cell division, endocytosis, and movement of organelles.
Identifier: GO:0005856
Parent terms: is a intracellular membraneless organelle
Child terms with annotated genes: axoneme (69); spectrin-associated cytoskeleton (1); actin cytoskeleton (212); microtubule cytoskeleton (570); cortical cytoskeleton (6); septin cytoskeleton (1); ciliary rootlet (2); intermediate filament cytoskeleton (45); polymeric cytoskeletal fiber (147); spindle matrix (1)
Aspect: cellular component
Further genes annotated only to more specific terms: 624
Evidence codes: IEA electronic annotation; ISS sequence or structural similarity

Genes annotated directly (3):
- actb.L (actin, beta L homeolog): located in, ISS; IEA
- actg1.S (actin gamma 1 S homeolog): located in, ISS; IEA
- shroom3.L (shroom family member 3 L homeolog): located in, ISS; IEA

Genes annotated directly: located in, IEA (596):
abi1.L abi1.S abi2.L abi2.S abl1.S abl2.L abl2.S abra.L abra.S acta1.L acta2.L acta2.S acta4.L acta4.S actb.S actc1.L actc1.S actg1.L actr10.L actr10.S actr1a.S actr3.L actr3.S actr6.L add1.L
add1.S add2.L add2.S add3.L add3.S aif1l.L ambra1.S amph.L ank3.L anln.L apbb1ip.L apbb1ip.S apc2.L appbp2.L appbp2.S arhgap21.L arhgap21.S arhgap23.L arhgap23.S arhgap26.L arhgap26.S arl6ip5.L arl6ip5.S arpc1a.S arpc1b.L
arpc1b.S arpc2.L arpc3.L arpc3.S arpc5.L arpc5l.L arpc5l.S atat1.S aurka.L aurka.S aurkb.L aurkb.S avil.L baiap2.L baiap2l1.L baiap2l1.S bbs2.S bcas3.L bfsp1.L bin3.L bin3.S brk1.L brk1.S camsap1.S camsap2.L
camsap2.S camsap3.L capza1.L capzb.L capzb.S catip.L ccdc18.L ccdc181.L ccdc38.L ccdc42.L cdc42ep2.L cdc42se1.L cdc42se1.S cdc42se2.L cdc42se2.S cdc42se2l.L cdc42se2l.S cenpe.L cep170b.S cfap100.L cfap144.L cfap73.S cfl1.L cfl1.S cfl2.L
cfl2.S cilk1.L ckap5.L clasp1.L clasp1.S clip1.L clip2.L clip2.S clns1a.L clns1a.S coro2b.L cotl1.L cotl1.S ctnna1.L ctnna1.S ctnna2.L ctnna2.S cttn.L cttn.S dag1.L dag1.S dbn1.L dbn1.S dbnl.L dbnl.S
dclk2.L dclk2.S dctn1.L dctn2.L dctn2.S dctn5.S dctn6.L dgkq.S dmd.1.L dnah14.L dnajc7.L dnajc7.S dnmbp.L dnmbp.S drc4.S drc5.L dsp.L dst.L dync1h1.L dync1i2.L dync1i2.S dync1li1.L dync1li1.S dync1li2.L dync1li2.S
dynll1.L dynll1.S dynll2.L dynlrb1.L dynlrb1.S dynlrb2.S dynlt1.L dynlt3.L eml1.S eml2.L eml4.S eml5.L eml5.S enah.L enah.S enkd1.L enkur.L epb41.L epb41.S epb41l2.L epb41l3.L epb41l4a.L epb41l4a.S eppk1.S erc1.L
erc1.S evl.L evl.S fam161b.S fer.S fes.L fes.S fgd1.S fgd3.L fgd4.S fgd5.L fgd5.S fgd6.L fgd6.S fkbp4.L fkbp4.S fkbp8.L flnb.L flnc.L flnc.S fnbp1.L fnbp1l.L fnbp1l.S frmd4a.L frmd4b.L
frmd4b.S fscn1.L fscn1.S fscn2.L fscn2.S fuz.L gapdh.L gapdh.S gas2.L gas2.S gas2l1.L gas2l1.S gas2l2.L gas2l2.S gas2l3.L gper1.L gper1.S gphn.L gphn.S gsn.L gsn.S gtse1.L gtse1.S hook1.L hook1.S
hook2.L hook3.L hook3.S ift43.L inpp5d.L inpp5d.S inppl1a.L inppl1b.L invs.L invs.S itgb1bp1.S ivns1abp.L jup.S katnal1.L katnal1.S katnal2.L katnb1.L katnb1.S katnbl1.L katnip.L kcnab2.L kcnab2.S kif13a.S kif13b.L kif13b.S
kif16b.L kif17.L kif18a.L kif18b.L kif18b.S kif19.S kif1a.L kif1a.S kif1b.L kif1c.S kif22.L kif22.S kif23.L kif23.S kif26a.L kif26a.S kif26b.S kif2c.L kif2c.S kif3a.L kif3a.S kif3b.L kif3b.S kif3c.L kif3c.S
kif4a.S kif5a.L kif5a.S kif5b.L kif5b.S kif5c.L kif5c.S kif7.L kifbp.S kifc1.L kifc3.L kifc3.S kitlg.L kitlg.S klc1.L klc1.S klc4.L klc4.S klhl2.S klhl4.L klhl41.L klhl41.S klhl5.L lasp1.L lasp1.S
limk1.L limk1.S lmod1.S lmod2.L lmod2.S lmod3.L lmod3.S macf1.S maea.S mak.L map1lc3a.L map1lc3b.S map2.L map2.S map4.L map6.L map6.S map7.S map7d1.L map7d1.S map7d2.L map7d2.S mapre2.L mapre2.S mapre3.L
mapre3.S mapt.L mapt.S marcks.L marcks.S marcksl1.L marcksl1.S mark1.L mark1.S mark2.L MGC75582.L MGC75582.S micall1.L micall1.S micall2.L micall2.S mid1.L mid1.S mid2.L mprip.L mprip.S msrb1.L mtus1.L mycbp2.L myh9.L
myh9.S myo10.2.S myo10.L myo10.S myo18a.L myo19.S myo3a.L myo7a.L nav1.L nde1.L nde1.S ndel1.L ndel1.S nefh.L nefl.L nefl.S nefm.L nefm.S nos3.L nostrin.L nphp4.2.L nr1i3.L osbpl10.L pacsin2.S pafah1b1.L
pafah1b1.S palld.L palld.S pard3.L pard3.S parva.L parva.S parvb.S parvg.S pcm1.L pdlim2.L pdlim2.S pdlim4.L pdlim4.S pdlim7.L pdlim7.S pfn1.L pfn1.S pfn2.L pick1.L pick1.S pik3r4.L pik3r4.S pkn2.L pkn2.S
plec.S plekhh2.S poc1a.L ppl.L ppl.S ppp1r12c.L ppp1r12c.S ppp1r42.L ppp1r9a.L ppp1r9a.S ppp1r9al.L ppp1r9al.S ppp1r9b.L ppp1r9b.S ppp2r2b.L prph.L pstpip1.L pstpip1.S ptpn13.L ptpn14.L ptpn14.S ptpn21.L ptpn3.S ptpn4.L ptpn4.S
pxn.L pxn.S raph1.S rapsn.L rapsn.S rassf1.L rassf1.S rcc2.L rflna.L rflna.S rflnb.L rflnb.S ripor2.L ripor2.S rmdn1.S rnd1.L rnd1.S rock2.L rock2.S rpgrip1.L rpgrip1l.L rtn2.L scin.L septin12.L septin12.S
septin2.L septin2.S septin7.L septin9.L septin9.S sgcb.L sgcb.S sgcd.L sgce.S sgcg.L sgcg.S sgcz.L sgcz.S shroom1.L shroom2.L shroom4.L snta1.L snta1.S sntb1.L sntb1.S sntb2.L sntb2.S sntg1.L sntg2.L spast.L
spast.S specc1l.L specc1l.S spef1.L spef1.S spire1.L spire1.S spire2.L spire2.S sptb.L sptbn1.L sptbn2.L sptbn4.L ssh1.L ssh3.L stmn1.L stmn1.S syne1.L syne2.L synpo2l.L synpo2l.S tacc1.L tacc1.S tacc2.S tacc3.L
tacc3.S tbca.L tbca.S tbce.L tchp.L tgfb1i1.S tmem74b.S tmod1.L tmod2.L tmod3.L tmod3.S tmod4.L tmod4.S tmsb4x.L tpm1.L tpm2.L tpm2.S tpm3.L tpm4.L tpm4.S tppp3.L tppp3.S tradd.L traf4.L trib2.L
trib2.S trim36.L trim36.S trim54.S trim67.S trim9.L trim9.S triobp.L triobp.S tuba1a.L tuba1a.S tuba1al.L tuba1b.L tuba1b.S tuba1c.S tuba1cl.2.L tuba1cl.2.S tuba1cl.3.L tuba1l.S tuba4a.L tuba4a.S tuba5.L tuba5.S tuba8.L tuba8.S
tubal3.2.L tubal3.L tubal3.S tubb.L tubb.S tubb2b.L tubb2b.S tubb3.L tubb3.S tubb4a.L tubb4a.S tubb4b.L tubb4b.S tubb6.L tubb6.S twf1.L twf1.S twf2.L twf2.S ush1c.S utrn.L vasp.L vcl.S vil1.L vil1.S
vill.L vill.S was.L was.S wasf1.L wasf1.S wasf2.L wasf2.S wasf3.L wasf3.S wasl.L wasl.S wasll.L wasll.S wdr1.L wdr1.S wdr90.L wipi1.S XB22063824.L XB5900382.L zyx.S
